Organism: Mus musculus
Source: Alliance of Genome Resources disease annotations
Evidence codes: IEA electronic annotation

Associated genes (1):
- Cd4 (CD4 antigen): implicated via orthology, IEA based on CD4 (Hsa)

Disease: immunodeficiency 79
A T cell deficiency characterized by childhood onset of recurrent and recalcitrant skin warts due to uncontrolled viral infection with human papillomavirus and absence of the CD4 antigen on T cells, monocytes, and dendritic cells that has material basis in homozygous or compound heterozygous mutation in CD4 on chromosome 12p13.
Identifier: DOID:0112277
Synonyms: IMD79
Parent terms: is a autosomal recessive disease; is a T cell deficiency
